GO term: pericentric heterochromatin
Species: Aspergillus nidulans FGSC A4
Database: Gene Ontology annotations
Description: Heterochromatin that is located adjacent to the CENP-A rich centromere 'central core' and characterized by methylated H3 histone at lysine 9 (H3K9me2/H3K9me3).
Identifier: GO:0005721
Synonyms: centric heterochromatin; centromeric heterochromatin
Parent terms: is a heterochromatin; part of chromosome, centromeric region
Aspect: cellular component
Evidence codes: IBA biological aspect of ancestor; IEA electronic annotation

Genes annotated directly (3):
- aof2 (putative lysine-specific histone demethylase Aof2): located in, IEA
- ANIA_00348 (putative Chromo domain protein Chp1p): is active in, IBA
- ANIA_01905 (protein hepA): is active in, IBA

Genes annotated directly: is active in, IEA (4):
- spt6 (chromatin-remodeling histone chaperone SPT6)
- AN10449
- ANIA_08002 (anaphase promoting complex subunit CDC16)
- hdaA (histone deacetylase HDA1)
